Organism: Sus scrofa
Source: Gene Ontology annotations
Aspect: biological process
Evidence codes: IBA biological aspect of ancestor; IEA electronic annotation

Genes annotated directly: involved in, IBA; IEA (4):
- NUDT16 (nudix hydrolase 16)
- RIDA (reactive intermediate imine deaminase A homolog)
- SLFN14 (schlafen family member 14)
- SND1 (staphylococcal nuclease and tudor domain containing 1)

Genes annotated directly: involved in, IEA (13):
CNOT3 CNOT9 DCP2 DXO EXOSC3 EXOSC9 METTL16 NANOS2 PARN PNPT1 SKIC2 XRN1 YTHDF2

Genes annotated directly: involved in, IBA (4):
CNOT10, DIS3L, ANGEL2, ANGEL1

Further genes annotated to more specific terms (77):
LSM1, UPF3A, SMG6, PABPN1L, DIS3, EXOSC4, PNLDC1, EIF4A3, RNPS1, SMG9, N4BP2, DCP1B, NBDY, THRAP3, PDE12, UPF1, EXOSC6, CSDE1, MTPAP, PAN3, XRN2, NBAS, ZFP36L1, PATL1, HNRNPM,
EXOSC1, TUT1, MAGOH, TESK1, RC3H2, PYM1, TUT4, PELO, SMG1, DCP1A, NOCT, HBS1L, LOC110258617, EXOSC8, SPG11, SWT1, RC3H1, EXOSC2, TENT2, CNOT6, CTIF, DIS3L2, PNRC1, EDC4, NCBP2,
DCPS, LOC110258923, NCBP2L, RBM8A, EXOSC7, ZCCHC7, CNOT1, UPF2, NCBP1, SSB, ATM, LSM4, MAGOHB, DHX34, SMG5, PDE6C, SAMD4B, A0A8W4FAS7, LSM7, MRTO4, PNRC2, SMG8, EDC3, SKIC3, SUPV3L1,
PAN2, UPF3B

GO term: mRNA catabolic process
The chemical reactions and pathways resulting in the breakdown of mRNA, messenger RNA, which is responsible for carrying the coded genetic 'message', transcribed from DNA, to sites of protein assembly at the ribosomes.
Identifier: GO:0006402
Synonyms: mRNA breakdown; mRNA catabolism; mRNA degradation
Parent terms: is a RNA catabolic process; is a negative regulation of gene expression; is a mRNA metabolic process
Child terms with annotated genes: nuclear-transcribed mRNA catabolic process (83); mitochondrial mRNA catabolic process (3); polyadenylation-dependent mRNA catabolic process (1); polyuridylation-dependent mRNA catabolic process (3)
